# Multiple benign circumferential skin creases on limbs

Organism: Homo sapiens
Source: Orphanet rare diseases and associated genes

A rare genetic disease characterized by benign circumferential skin creases, mainly on the limbs, due to folding of excess skin. The creases often improve spontaneously in childhood. Patients also exhibit variable degrees of intellectual disability, short stature, cleft palate, and facial dysmorphism (including epicanthal folds, microphthalmia, broad nasal bridge, low-set, posteriorly rotated ears, and microstomia, among others). Variable additional features have been reported, such as seizures, infantile hypotonia, hearing impairment, strabismus, and urogenital anomalies. Brain imaging may show hypoplastic corpus callosum or mildly dilated ventricles.

Associated genes (2):
- TUBB (tubulin beta class I): disease-causing germline mutation(s), PMID:26637975
- MAPRE2 (microtubule associated protein RP/EB family member 2): disease-causing germline mutation(s), PMID:26637975

Identifier: ORPHA:2505
Parent terms: is a Unclassified genetic skin disorder; is a Rare syndromic intellectual disability without multiple congenital anomalies/dysmorphic syndrome
